Organism: Homo sapiens
Source: Harmonizome dataset COSMIC Cell Line Gene Mutation Profiles
Set type: cell line
Association: gene-cell line associations by mutation of gene in cell line
Measurement: gene mutation by data aggregation

Genes (2047):
RPS26P3, WDFY4, MITD1, RABEPK, NCOA3, WWOX, SALL4, KIF7, FUZ, DNAJB8, EXOC3L4, SORL1, MTMR10, TMPRSS5, TLR4, SLC38A4, CAD, SMPD1, PTPRK, OR51J1, FTSJ3, PARP8, FKBP15, CAPRIN1, SLC16A11,
BRCA2, PRKAG1, TNFAIP2, CRMA, EVI5L, GPRIN2, ZNF766, ZNF224, TRAM2, SEC16A, COL6A2, LPIN1, HASPIN, ROBO1, TRPC5, IREB2, PTGDS, RAB1B, SLC61A1, FLJ45831, DENND2C, SLC6A15, MAP3K12, MBP, CFAP251,
PIK3CG, KCNB2, FAM151A, CDH16, CEP120, SLF2, DEPDC7, ASXL2, ST3GAL1, EPS8L1, RTN3, CCND3, SLCO1C1, TIMMDC1, SRRM4, SLC48A1, TICAM1, IL32, OR2M5, LYPLA2, CTTN, MAMDC4, PYGO2, GALNT8, CHST1,
ISLR2, KLB, MMP2, ARHGAP44, FAM110A, SLC71A1, NCOA2, ASPM, NPTN, PLEKHG1, MYPN, LARP1, DOLPP1, OSBPL3, OR11A1, ABCC12, DDN, CGREF1, RSPH14, ASAP1, ALDH1L1, PGLYRP4, SLC9A3, MRTFB, UNC80,
BEAN1, FLVCR2, TCF7L2, ANO8, OR10P1, LCORL, BSN, CDC50A, JRKL, MAOB, GRIN1, SLC22A6, CCDC144BP, INVS, ST3GAL3, MED23, TSC1, GPRC5B, USP18, OTOGL, PRSS1, ZNF488, VPS36, NUPR1, SCAF8,
NACA, LCN15, THAP5, COL1A2, ZNF594, TOP1MT, KCNT1, ADRA2C, BRPF3, GALNT12, RNF212, HACL2, RNF151, AMOTL2, FBN1, GMPR, AQP6, RECQL, CCP110, CPEB1, ODF2, NPRL2, BEST3, KRIT1, CELSR1,
MTA1, PPP1R13L, NOTCH1, PMFBP1, URB2, METTL27, FKBP5, CEP57L1, BRWD3, PCDHGC5, KIF24, FRMPD1, VPS13A, BPIFB2, CAVIN1, LRSAM1, FHAD1, ZSCAN20, PDE4DIP, UBE2E3, GSTZ1, ODAD2, SPDYE3, TNK2, KCNV1,
UQCRFS1, KLHL2, MAGEB10, MRI1, KYAT3, ADGRL2, SLC35A2, MIR3654, SCAND3, HOXA6, SEPTIN1, ARRDC1, CDK2AP1, MORC3, TRANK1, MEOX1, LLGL2, OVCH2, LY6G6D, PTPRD, CGAS, GRIA4, STRIP1, POTEF, RAI1,
FGF18, SYT2, ARHGAP4, PATJ, ATP7A, FYTTD1, ALDH18A1, FLOT2, TGM6, PPP3R2, NNMT, FRY, XPNPEP2, CORO1C, GSN, GIT2, PUM2, GRAMD2B, LILRA4, APLNR, TMEM144, LIMCH1, ICAM4, NPY4R, FLYWCH1,
AGMO, HK3, EMILIN2, FCGBP, OR52A4P, RORB, EEF2K, PAMR1, TUBB1, UHRF1, UGGT1, PCOLCE, RAG1, ZNF462, ZNF585A, MLH3, NFKBIZ, PCDHB18P, PRKAG2, AUH, TAS2R14, NCAM2, STT3A, UBR2, CTNND2,
CFAP58, NLRC5, CMYA5, SLAIN2, XKR8, SLC27A1, ATP10B, DDX12P, CHRM4, FRYL, OCM2, DNTT, CAPN5, BTN2A1, INTS3, TYRO3, LRP1, MYCBP2, DNAAF5, FRG2C, OR9I1, FUNDC2P1, SOX10, IDUA, MYO3A,
KTN1, DEFB126, MRRF, NUP210L, RADIL, ORC4, MAPK13, SLC13A1, CDH9, PCDHA10, IFT54, H2AC20, ANTXR1, NTRK1, PHB2, TTBK1, SPATA13, VWCE, MAST1, CDC27, STXBP5L, RALGAPA2, CEP128, CCT4, CAPZA1,
UQCRC2, UCHL5, EED, GPR84, RALGAPA1, ARHGEF10, USP25, LAMB2, ENTPD3, ATAD3B, WDR75, ATXN2, DDX55, IRF6, MAP7, CYBA, ZNF516, ITPR1, KDM7A, ENTPD2, SETD1A, OR10J3, GPLD1, SMARCAL1, TKFC,
PDE6B, PEX5, SGSM2, SLC45A3, KRTAP13-1, PAPOLB, OTOG, SFXN4, ZBTB26, GRID2IP, MYO1F, EHMT2, ZC3H14, GTPBP10, FNDC7, KRT8, SELENOW, ZNF182, SFXN2, PCDHA5, YTHDC2, NEURL1, CCDC88B, NYX, PKLR,
THNSL1, WASF3, B3GALNT2, TBC1D31, CENPC, ANKFY1, ADGRF1, MTIF2, SPNS2, CSTF3, CYP7B1, TPST2, NAP1L2, VPS13D, CD36, H1-3, CAPN8, ENO2, OR1F1, HNRNPM, CLDN12, RGS22, MED13, PRKDC, OTUD4,
ASIC3, ELAC1, CLIC6, SP7, MMEL1, CD48, MAP3K6, FASTK, ZFYVE1, CEP164, ZNF277, FAM120C, GPRC6A, MYO1D, CBR3, MPRIP, SLC38A1, COG4, GALNT18, POMT1, PYROXD1, ABCB6, CEP112, CCDC144A, NOTCH4,
NFATC2, CNTNAP1, SIRT2, OR1J4, TRAF2, TRMT61B, PLCD1, DDX41, DHRS9, COL4A2, CTHRC1, SLC18A2, PTX4, SACK1A, TGFBI, PGAP3, CEL, MOB1B, ZNF200, MUC4, KPNA5, ABCC2, SCUBE1, ATP2A3, ANKRD52,
KCNQ5, OR4S2, PLA2R1, SLITRK3, ZC3H10, FREM1, MROH1, PABPC3, SRM, CC2D2A, LDB2, SNX5, TTPAL, TERF2, KRTAP6-3, WNT9A, SMARCA4, SIX2, POR, MYL3, ROBO2, DMXL1, HCN2, CEP170B, YPEL5,
SALL3, SGCZ, ZNF707, ARSA, HOOK3, CHST8, KATNAL2, ZFP62, MAST3, LCN9, DMP1, NR2F1, PTPN13, CX3CL1, GALK2, LDLRAD3, CYYR1, ADGRG7, CHST13, LARGE1, CAPN12, MYO7A, SCAP, EMILIN3, RPL10A,
SLC67A2, ZNF197, IL4, ORAI3, CDH7, UBE2L3, ZSCAN30, GPR158, KCNJ2, HIBCH, NOTCH3, KLHL30, HECW2, MUC17, ABI2, COL8A1, SRCAP, MARCKS, PCDH19, ACSS3, AVIL, REEP4, DGCR8, FAM193A, MYBPC3,
SARS1, VENTX, CCDC88A, PKD1L2, KCNE4, MAEA, TUBGCP6, ERCC6L2, TRAPPC1, APOH, USH2A, ABHD1, MELK, STC2, ZNRD2, BIRC6, MFAP1, MYO7B, MCMDC2, SESTD1, SLC4A7, CLPX, CLSTN1, GANC, RING1,
CHD7, RAC3, GTPBP4, KRT40, CNPY4, LMCD1, ZNF775, ZNF273, GNAO1, GARIN4, FPR1, ZNF492, CNTNAP2, ADAM29, OR4D1, MIXL1, MUC5B, CEMIP, APBB2, ALG6, NR1H3, TFDP3, KMT2D, HHAT, NEDD8,
CHST5, ZBTB20, POLN, MDK, TCTN3, PRPH, PLEC, CCDC88C, LMNA, TULP1, MVP, LGI2, KRT81, ZSWIM5, ATMIN, HYDIN, LSM5, ZNF257, HEMK1, DMXL2, TYMP, ZCCHC17, DHX38, GOLGA8A, NDN,
INSRR, OR2AG1, ADD2, ITGA10, THEMIS, UBE4B, ENAH, ABCA10, SAFB, CENPP, SUSD3, CD58, ARHGAP25, STARD13, VIT, GLI3, HIRIP3, HORMAD1, TMPRSS11D, GARS1, PHYKPL, PSMD4, PCDHA8, MED13L, STARD9,
KRI1, PRPF8, RNF168, OR5T1, WDR35, DGKB, KDM4B, NUDT17, MICU3, ZNF324, MFSD1, PPP1R14B, ZNF585B, REST, PLS3, RBMS1, PRKCI, GJA5, PCDHAC2, PCLO, RMDN2, CLASP1, PNPLA4, PPP1R13B, MKRN2,
MAPK7, STRN, MSH4, ZNF792, CHTF18, PHF20L1, ACAP2, USP28, LAMB1, CDKL4, SCNN1A, RANBP2, KLF11, ZNF275, SPG21, TNS3, UBQLN3, ATM, ARHGAP21, GRIP1, PPL, ALPK1, AGPAT3, REC8, NDUFA9,
PGBD5, EPHX2, ATG7, SLC2A4, PER2, LPA, TNC, CD82, PHLPP1, IQCB1, NDNF, MKS1, LAPTM4A, ICAM5, ZSWIM2, FAM27C, CPAMD8, EXOSC7, DKK2, LCTL, HAUS8, MX1, PCBP3, EPHB3, GTPBP3,
APOBR, CLCA4, INA, KNDC1, ADAM21, SACK1B, FNDC3A, ZHX2, SLITRK5, MYORG, PKP3, ZFX, TADA2A, BICDL2, RBM19, KEAP1, HCRTR1, METTL17, CREBBP, MCAM, PSMB3, IRGC, SNTB2, LINGO3, NT5C1B,
ZNF572, BRD1, MRGPRE, STK16, ZBTB41, SCAI, DENND4B, ATRX, SEC24D, STX3, SLC25A18, CCDC169, GALNT1, WDR55, ZCCHC2, ACE, UPB1, HSPA6, NLRP14, ANTKMT, ESPN, IPO11, HOXB3, PUDP, FRMD7,
H4C3, CDK13, INPP5K, BCL9, SOX12, BCL6, PCDHA1, PGBD2, TNRC6A, TSLIG3A, PSG8, SNRPD3, PPP2R5D, FOCAD, PTPRH, IP6K1, CACNA1I, BOD1L1, ARHGEF12, GRM3, STX2, TSPYL4, RNF6, FAM111A, EIF3A,
ABI1, MCHR2, STK32B, POM121L2, CORT, CHRNA10, ABCA1, EXOC3, MIER1, MYO1G, NEMF, ERCC6L, MAP3K5, SWT1, CEP350, CYB5D2, LILRA6, CLEC4E, ZNF84, ITIH1, SLC12A7, GFM2, ADAMTSL2, QRICH2, CETP,
LMF1, GLB1, DAAM2, POTED, PSG6, ATXN2L, HTR2A, FAM3B, DSCAML1, ELOA2, ATAD2, CSAD, CLK2, KHNYN, CASD1, GPBP1, TEX15, TCF7, DCBLD2, AMIGO2, GIMAP6, TSHR, KDM1B, SIM1, H1-5,
LEFTY1, TBC1D9, DNAH11, KIF13B, SAMD9L, KIRREL1, EIF2AK3, PIK3R3, PKD1L1, ACOXL, MCC, EPHB2, TLE1, MED14, ZNF676, SLFN13, GPR39, RPUSD2, ZNF782, DACT2, GABPA, TSHZ2, OSBPL5, FAABTP, SLX4,
CD3G, ZC3H6, PRX, SPATA6L, DTX2, LRFN1, MTUS1, MYH15, CEP152, NECTIN4, ZNF235, PKD1, RNASE1, ASXL1, PHEX, COA3, RBMXL2, PRELID1, TAS2R42, LRRC23, ZDHHC8, GJB4, AKAP1, ABHD11, PFKFB2,
MMP21, PCDHGB2, HNF4G, ZNF831, INO80D, ZDBF2, MMD2, FCSK, WDFY1, TPO, EVPL, PDIA5, H2BC15, PLCB1, SLCO5A1, NUDT5, GNA14, ZNF490, CRB2, SLF1, CDK18, FKBP8, DGCR6L, NRAP, FHIP1B,
ADGRL3, IKBIP, TNFSF15, UBAP1, TLK2, GPR157, CD80, TCEA2, SCN1A, EGFLAM, YTHDF1, HUS1B, SLITRK2, SRPX, RREB1, BPIFA1, PPME1, PLD5, PLEKHG5, USP46, SPRR2D, USP1, MIB2, ZFYVE26, FGFR3,
ACD, GADD45GIP1, NSUN5, P4HA3, SACK1G, TRIM36, TXNDC15, SLC12A1, DENND5B, EPB41, ROR1, KLKB1, RFTN1, HSP90AA1, SYNE1, PCDHB13, MEPE, EP400, ARHGAP31, ZBTB2, NTM, SURF6, WDR59, SPESP1, PRDM11,
ASCC3, ATN1, CERS2, SLC9C2, SEC14L6, ARHGAP20, NHSL2, CNTN1, TOMM20, GALNT10, TTC21A, EPHA3, NDRG4, DNAJC3, KIF3C, SCN10A, TLL2, DPYS, HYAL4, KIAA0319L, CAGE1, CHRNA1, SLC4A10, ITPKC, ADGRV1,
CCDC102A, DAB2IP, ISL2, DNAH10, RPP38, GRAP2, AP5M1, GANAB, LRPPRC, FREM2, ADAMTS19, WDR7, ZNF891, NELL2, KIAA0753, CILP2, KRTAP5-10, EFNB2, FBXL18, TAF15, RSPH10B2, CSPG4, HSPA12B, PTEN, KCNA10,
DRG1, DCST2, HYAL1, EZH2, DLX6, ZDHHC22, TCEA3, SLC5A9, SOX9, SPTA1, PARP12, TAB3, SNAPC4, XRN1, UNC79, MST1R, GNAS, LGR6, L3MBTL4, DIRAS1, MYO5B, PROX2, PLEKHM2, CDC42BPA, KLHDC4,
ZFPM1, KRTAP10-4, PIGO, PRSS45P, RFX3, CLDN17, GPR107, SPEG, PLXND1, IPO4, CHST10, FLT4, TUBA3E, HSPA1L, XYLT2, ELOVL4, BRF1, PAK5, RPL27A, CDC25C, SMAD3, VPS13C, AP2M1, PML, RCOR3,
FLNC, SLC26A2, RYR2, BRSK1, SLIT2, FAT1, CCDC14, RDH12, RABGGTA, DLX3, OR1L4, PLXNB3, YBX3, ADAMTS13, HCAR1, TRIM8, NRG1, TMCC3, PDE5A, ARRDC5, PARP3, NUDCD1, POLR3A, ZNF672, FOSB,
NIPAL2, ADAMTSL4, ABLIM3, TTC3, SLC17A9, ADGRL4, SMC1A, USF3, GMPS, GLI1, CLEC16A, CEP295, NUFIP1, CEP192, CEBPD, TRRAP, CADPS2, PCDHA13, USP6NL, OLFML2A, MYO5C, RNF103, SGSM1, HAS2, KCNN1,
CACNA1D, CNBD1, KCNIP4, DCHS1, TNXB, PPP6R1, KEL, SAMD9, PLCD4, CDC14A, GTF2H3, COL12A1, NXF5, CASR, ERC2, INCENP, LARP7, EIF2AK4, MAP2K1, SYT3, CFAP57, DOCK9, SSH3, ZBTB38, FCGRT,
HCN4, ANXA4, OR2L8, KIF1B, HDAC4, SPTAN1, STAG3, SENP5, SLC2A2, GUCY1A2, GIPR, TSHZ3, SIRPB2, CACNA1B, PCDHA4, OGDHL, ANKRD36, AGAP1, MIER2, MKNK1, ZNF333, HMCN1, OBSCN, SPTBN4, PAPSS1,
SMC2, E4F1, SLC16A2, RPL15, MGAM, PCDHGA12, ANKRD62, WDR33, AEBP1, SPATA31D4, USP35, MLIP, B4GALNT3, PTP4A3, ZC3HC1, MYH13, ATP1A4, SLC2A5, NEK5, VARS1, FZD2, ADAMTSL3, CDH12, CFAP91, PPP1R16B,
DOCK2, MITF, NPIPB15, CDHR5, SI, FRMPD4, SOX7, MAP1S, LRP1B, SEMA3G, ABCC6, AHR, SP140, CMIP, ZNF836, USP19, LY6K, MATN4, DPEP1, MAZ, GRIN2C, CNNM4, TLN2, HCN1, ILK,
COL9A1, LCE1C, SHANK3, FRG1, TAF3, H2AC12, SVIL, IGSF21, METTL3, XXYLT1, APPL2, TEKT1, SMS, ZNF563, DENND1B, KRT80, PDK3, ZNF518A, LRRC45, AADACL2, TCIRG1, SLC25A42, RPGRIP1, SYNGAP1, ARHGAP5,
GFPT1, ZNF442, CYP4F8, KLRG2, NXNL1, HTR3A, KIF16B, AIRE, ANKLE1, ASPRV1, IL27, MON1B, PHF20, AP4B1, HK1, RARG, SLC25A22, TRAF4, TOM1, TNRC18, DNAH1, PCDHB14, CARD11, ZNF777, FAT3,
NCOR1, POLR3B, BRD10, PYGM, FMN2, FYB1, SLC68A1, DPP10, SEC31B, TSC2, WIZ, AAK1, DNAI4, STRC, SRFBP1, LAMA4, GDAP1L1, NEUROG1, OR5AS1, MTERF3, RAN, DGKE, ZNF534, SULT1C3, PLB1,
EML6, ITGAM, PPEF2, HIVEP2, FAM193B, PLA2G12B, HTR1B, ZNF573, ACTC1, RAI14, ASCC2, CRYBA2, DCP2, MDM2, WIPI1, UNC5D, PTPRB, SLC29A2, KCNAB2, KRCC1, SNX8, ZNF536, RYK, BAG6, SLC52A2,
CAMSAP2, SAMD4B, MYRIP, RAB3IP, PHF12, DGKG, RPF1, PTPRT, AP5Z1, EPX, EP300, ASXL3, GIMAP1, OR9G4, TYR, TAF4B, CENPS, RPL14, PGR, APP, EPHA5, GNL2, GP2, ZNF512B, WASF1,
FBXO3, UNC5B, GINS2, BTN1A1, CCDC17, CCDC69, UTRN, SNX31, CLIP2, PLXNB2, BCO2, PRKAR1B, PPP2R5E, MAN2A1, FGF3, RGS16, FRAS1, LRRC24, NLRC3, MAPK10, CEP78, BDH2, GABBR2, EDA2R, RD3,
AKAP3, GALNS, NECTIN1, SLC26A1, ZDHHC20, MAP7D2, VCP, DUS1L, SLC18A1, RASGRP3, COL11A2, OR13C2, CLEC18B, NUB1, CLUH, OPRK1, TSKS, TP63, NOS1, ATP2C2, CIITA, FOXR1, LRP4, HMBOX1, MCTP2,
GCC2, ZNF541, GOLGA8J, SP140L, POT1, PTPN14, PJA2, ARFGEF1, DDX46, PTPN3, ZFHX4, HECTD2, FTO, SSBP4, SLC6A8, PTN, ALDH7A1, DNAH3, HELB, ITGA2B, MBD3L5, NOTCH2NLA, DDHD2, OGDH, CDH15,
RASAL1, BCL7C, PAX8, NOS3, CUBN, ZFYVE16, SMARCC1, SLC6A16, ERCC4, TOP3A, SCN2B, BCAS2, MYOM3, ITGB2, FAM169A, ESCO1, MUC15, CDX2, STEAP3, SF3A2, TCP11L2, KIF4A, MVD, DNAI7, C1S,
NCF1, KIF5A, UNC13C, COL1A1, MUC16, HEMGN, MEGF8, TMEM202, USP8, MAGI2, DOCK5, CA2, SLC27A3, ZFP36, DYNC1H1, ELOVL7, RETREG2, KLK15, KNTC1, CHRM3, STK3, ADGB, VEGFC, PRXL2B, B4GALT6,
MUC19, CERS5, LRIG3, CTRL, NR1H2, TNS2, PDF, DNAJC19, LRP12, SLC11A2, RIC8B, MASTL, CARTPT, EFNB3, ITIH5, OR5M9, UBE3C, STON1, PLXNA1, PXN, ITPKB, STON1-GTF2A1L, MLH1, CYP4F22, USO1,
EPHA10, HS6ST1, ZBTB7B, KLF12, RCOR1, FUT6, ZNF16, PCDH15, H3C10, DIDO1, SH2D3C, CLN6, MGAT3, POLE, BIRC2, GP1BA, HES1, HBQ1, ACTB, NEFM, MGAT5B, KRT75, NOLC1, FAF1, THSD1,
PPFIA2, TTN, TRHR, CPN1, ZNF345, PLXNA3, ABCA5, FAM47E, ZNF628, TUFM, TIMD4, OTUD6A, KREMEN1, CCND2, BRDT, TAS1R1, TLK1, PLAGL2, GPR6, KALRN, TXK, ZNRF3, PRRC2B, CDH24, TRAF7,
THBS4, OLFM1, SLC44A4, CTNNA3, DHX30, AP3B1, RFPL4A, TAP1, VSIG10, ZNF281, PELO, CELSR2, SAG, MYO18B, OSBPL6, ANKRD46, KIRREL3, FASN, NPTX2, KANK2, TOR1AIP1, ADNP2, MAOA, SH3GLB2, MYOZ1,
RCOR2, ICAM3, CCNDBP1, NEB, LRRC15, MEF2D, HTRA1, CDK10, CROCC, SART3, SYNJ2, OTOR, SEC23IP, HERC2, SMG1, KRT9, ZNF416, ADGRG3, PKP2, TGM1, COL14A1, SLC35G5, KMT2A, CENPQ, ATF5,
HSPG2, PAIP2B, RFX1, IQGAP3, WDR5, OPCML, ST8SIA1, USF2, ZSWIM4, SLITRK1, AVPI1, SHQ1, CYP4V2, EFNA5, RB1CC1, PARPBP, GPS1, DSCAM, ZNF852, OOEP, DNAH8, ACSM1, DLC1, TRPM1, PIWIL4,
RBBP5, EPHA1, MYBBP1A, RECQL4, CCDC175, TEX2, OR10G4, DBF4, SCN3B, ADGRF3, AP2A1, WWC1, YRDC, COL18A1, STK32A, PIBF1, GRIK3, YTHDC1, LINGO4, USP45, MYOCD, ANKRD17, MYO9B, SLC34A1, KCNJ12,
RB1, LRRC61, TM7SF2, GSTT2, ZNF467, CC2D1A, NOC4L, OR12D3, PTPRG, ARID4A, CHRNB2, PDHB, ARHGAP12, NOTUM, RBBP7, RASGRP1, AHNAK2, INF2, CLP1, OR4D6, ABCA8, SCN5A, ANKRD27, METTL6, PRR14L,
ELAC2, ZBTB7A, SDK1, SEMA6D, VRK2, KCNC1, FAP, ZNF532, UCP1, MUC5AC, FAM161A, CYFIP2, ADM2, ZIM2, ADCY7, CATSPER3, PRLHR, GRIK4, PAPSS2, UNC5A, STAB2, MAP3K4, ZNHIT6, WDR43, MATCAP1,
GRM7, FLNB, ARHGAP29, PPARG, ABCB1, LRP2, CDC42EP4, LARP6, NSD3, UBR5, TUBB8, ARID1A, CLCN3, BEND3, SIRPG, LAMA2, BAHCC1, FIG4, FOXQ1, THSD7B, MEX3B, YIPF2, LIMS1, ADRA1B, KLHL21,
FAM53B, ADSS1, NUMA1, PHYHD1, KIF26B, KCNH6, HECW1, BST1, UGGT2, DEPDC1, PIKFYVE, ALPI, PHF2, COLGALT2, STXBP5, TBX6, FUCA2, CYP2D6, TELO2, CLDN3, FITM1, SLC1A5, ZNF609, CCDC86, ITGA1,
RIMBP2, SPEF2, SON, CLIC1, FAM124A, FBLN5, XIRP2, LTBP4, KCNK9, COL4A5, PCDHGB1, SLC9C1, PTPN21, KCTD1, SFSWAP, ZRANB1, MAN2A2, BLTP3A, THBS3, WDR76, COL16A1, PLCL1, VPS8, COL4A4, TRIM3,
RNF113B, NFATC1, FSCN3, OR2T2, PCDHB7, KIF18B, IL25, ENO3, LMAN2, OR2D3, SEMA5A, TCERG1L, TGM2, TXNRD3, SACS, LHX1, COL28A1, CADPS, PHRF1, SPATC1, CRYBG2, TPSAB1, RWDD2B, KCNA1, PKD2L1,
CHRM1, TRIML2, CD163L1, CNKSR1, CDHR1, MYH1, SCARF1, ANKRD30B, HGD, RPL23A, OR4N4, SMARCC2, NCAN, GJC2, ZNF764, LRRIQ4, NARF, CSMD2, AUTS2, MRPS12, THRAP3, ABCB5, LRRK2, TJP1, RAD21,
MMRN1, SLIT3, MYOM1, RPS29, CD101, DCST1, ZNF284, CRABP2, ANK3, IQCE, FAM178B, IL6ST, PLD2, PIK3C2B, RBM43, NOL11, RPL22, YTHDF2, EXOSC9, ARHGAP33, NPC1L1, UMODL1, ZMYM6, DISC1, DOCK3,
ENTPD8, C2CD2, ZNF251, LAMA5, H2AX, MACF1, RRAD, CHSY1, ECH1, TSR1, PCDHGA3, EFEMP1, HENMT1, UTP3, NKX1-1, ANKRD50, SIGLEC12, PCDHA11, INPPL1, COL4A3, CGNL1, DDX18, MYH7, CPEB3, PIWIL2,
ADCY3, GLIS3, FAM135A, FGF4, RELN, FKBP2, SLC30A3, EPC1, OR52K2, SLC28A2, MUC6, RSPH9, RAB40B, CDC42BPG, TONSL, CLU, HIVEP3, PRR12, SLC12A5, CSMD1, PCK1, TANC2, CES3, PRDM15, MYH11,
CHURC1, ADGRB3, CRLF1, PLD1, NTNG2, ATCAY, EDA, OTOL1, DPP4, MAGEC2, TSNAXIP1, ADCY5, OR14J1, BSX, PILRA, FAT4, MYO10, GABRR2, COL7A1, TTK, NTSR1, MMP9, NCKAP5L, MDN1, RHCE,
DUOX2, CACNA1H, NUP210, NEIL3, PLSCR3, TACR3, CELF5, EEPD1, HIC2, NLRP6, MAP3K1, TMEM72, PATL1, SESN3, LILRA2, PBX1, MCOLN2, COL8A2, MYO1B, TRUB1, ANP32A, ZRANB2, SRSF1, SPPL2A, COL21A1,
SLC4A3, ZNF366, INSR, ZNF737, MELTF, MINAR1, ANKS3, ATP8B2, SV2A, PCDH8, XPO1, TRPA1, LILRB3, NMT1, IGSF10, KCND3, SLC22A3, CCDC24, RNGTT, HLA-C, ITPR3, FOXD3, IGFN1, EGF, HOXC4,
DHX35, TEAD4, SNX32, PCNT, YJU2B, SRRD, TAS1R3, ZW10, SLC25A47, PIK3CA, IGFBP3, MSTN, ESYT2, WDR26, KDM5B, AKAP6, COLQ, CA6, SLC25A25, PRIM1, SYNGR1, ENTHD1, CHD1, AGAP3, EPAS1,
TNS1, FXR1, PAX3, FBXL13, CNGA3, ZNF611, HTR5A, MSTO1, RASAL3, OR10A6, NR3C1, SEMA4C, ZNF17, COMMD4, TMPO, DSEL, GOLGA6L2, ANKRD11, DMBT1, FLG2, ART1, TTC28, GJA1, PADI2, OTOP3,
PPP1R9A, MLST8, SNCAIP, PCDHGB6, FRG2B, AWAT2, HIPK2, SMYD4, ERI2, ZFP2, TAOK3, KIF1A, GAMT, NICN1, PHC1, PCSK4, ZNF740, CLPTM1, XYLB, TEX14, MYLK4, HEBP1, CFAP46, SMARCAD1, FAM149A,
GTPBP8, RNF139, ABT1, ADRA1D, NT5C2, SPATA31D1, IMMT, NELL1, OR11G2, ERBIN, DNAJC18, OSR2, NR2E3, PGM5, TMEM132C, TSPYL6, DRD5, FMNL2, BAZ1B, SLC30A4, KAT5, FSCN1, CDC45, DNAH17, FGD3,
TRIM60, MAPKAPK3, SYT1, H4C11, GBA1LP, TIAM2, ZNF554, NUP58, OXR1, NUP188, NKX2-5, EYS, OR2T27, LRRN4, NPEPPS, AMPH, BACH1, ZBTB18, RP1L1, NID2, DHX16, ZNF816

Gene list: P30-OHK
A immortal human blood cell line cell that has the characteristics: Human cell line derived from T cell leukemia. TKG0463(Deposited from Tohoku Univ.). (Cell Line Ontology, CLO_0051011)
